Set: embryonic skeletal joint development
Species: Danio rerio
Database: FishEnrichr library Phenotype GeneRIF Predicted zscore
Set type: genes predicted for the term from their co-expression with genes already linked to it

Genes (91):
- ackr3b (atypical chemokine receptor 3b)
- ajuba (ajuba LIM protein)
- akt2 (AKT serine/threonine kinase 2)
- alcama (activated leukocyte cell adhesion molecule a)
- ascl1a (achaete-scute family bHLH transcription factor 1a)
- barx1 (BARX homeobox 1)
- bmp2a (bone morphogenetic protein 2a)
- boc (BOC cell adhesion associated, oncogene regulated)
- cav1 (caveolin 1)
- cdh2 (cadherin 2, type 1, N-cadherin (neuronal))
- cdon (cell adhesion associated, oncogene regulated)
- col18a1a (collagen type XVIII alpha 1 chain a)
- col1a1a (collagen, type I, alpha 1a)
- col1a1b (collagen, type I, alpha 1b)
- col4a5 (collagen type IV alpha 5 chain)
- col4a6 (collagen, type IV, alpha 6)
- cxcl12b (C-X-C motif chemokine ligand 12b)
- cyp26b1 (cytochrome P450 family 26 subfamily B member 1)
- dla (deltaA)
- dlx1a (distal-less homeobox 1a)
- dlx2a (distal-less homeobox 2a)
- dlx3b (distal-less homeobox 3b)
- dlx5a (distal-less homeobox 5a)
- dusp6 (dual specificity phosphatase 6)
- epha4a (eph receptor A4a)
- ephb4b (eph receptor B4b)
- ewsr1a (EWS RNA binding protein 1a)
- fabp7a (fatty acid binding protein 7, brain, a)
- fbn3 (fibrillin 3)
- fgfr2 (fibroblast growth factor receptor 2)
- foxc1a (forkhead box C1a)
- foxc1b (forkhead box C1b)
- frem1b (Fras1 related extracellular matrix 1b)
- frem3 (Fras1 related extracellular matrix 3)
- fzd2 (frizzled class receptor 2)
- fzd7a (frizzled class receptor 7a)
- gas6 (growth arrest specific 6)
- gbx2 (gastrulation brain homeobox 2)
- gli2a (GLI family zinc finger 2a)
- gsk3ba (glycogen synthase kinase 3 beta, genome duplicate a)
- hapln1a (hyaluronan and proteoglycan link protein 1a)
- hes1 (hes family bHLH transcription factor 1)
- hoxd4a (homeobox D4a)
- igf2bp1 (insulin like growth factor 2 mRNA binding protein 1)
- isl2a (ISL LIM homeobox 2a)
- itga8 (integrin subunit alpha 8)
- itgb1a (integrin subunit beta 1a)
- jam3b (junctional adhesion molecule 3b)
- klf6a (KLF transcription factor 6a)
- lamb1a (laminin subunit beta 1a)
- lfng (LFNG O-fucosylpeptide 3-beta-N-acetylglucosaminyltransferase)
- mdka (midkine a)
- meis1b (Meis homeobox 1 b)
- meis3 (myeloid ecotropic viral integration site 3)
- mmp14b (matrix metallopeptidase 14b (membrane-inserted))
- mmp15b (matrix metallopeptidase 15b)
- myh10 (myosin, heavy chain 10, non-muscle)
- myo1b (myosin IB)
- naca (nascent polypeptide associated complex subunit alpha)
- net1 (neuroepithelial cell transforming 1)
- notch3 (notch receptor 3)
- nr2f1a (nuclear receptor subfamily 2, group F, member 1a)
- nr2f2 (nuclear receptor subfamily 2, group F, member 2)
- nrarpa (NOTCH regulated ankyrin repeat protein a)
- pard6gb (par-6 family cell polarity regulator gamma b)
- pax9 (paired box 9)
- pcdh18b (protocadherin 18b)
- pdgfra (platelet-derived growth factor receptor, alpha polypeptide)
- plod1a (procollagen-lysine, 2-oxoglutarate 5-dioxygenase 1a)
- pou3f2b (POU class 3 homeobox 2b)
- rab11a (RAB11a, member RAS oncogene family)
- rpl36 (ribosomal protein L36)
- rpl5a (ribosomal protein L5a)
- s1pr1 (sphingosine-1-phosphate receptor 1)
- sdc2 (syndecan 2)
- shox (shox homeobox)
- slc1a2b (solute carrier family 1 member 2b)
- slc4a4a (solute carrier family 4 member 4a)
- slit3 (slit homolog 3 (Drosophila))
- smad1 (SMAD family member 1)
- sox5 (SRY-box transcription factor 5)
- sox9a (SRY-box transcription factor 9a)
- sp9 (sp9 transcription factor)
- sparc (secreted protein, acidic, cysteine-rich (osteonectin))
- tbx2b (T-box transcription factor 2b)
- tnnt3a (troponin T type 3a (skeletal, fast))
- wls (Wnt ligand secretion mediator)
- yap1 (Yes1 associated transcriptional regulator)
- zeb1b (zinc finger E-box binding homeobox 1b)
- zeb2a (zinc finger E-box binding homeobox 2a)
- znf503 (zinc finger protein 503)
